Organism: Rattus norvegicus
Source: DrugCentral

Targets (16):
- Gabra1 (gamma-aminobutyric acid type A receptor subunit alpha 1): pKi 9.1; ion channel
- Gabra2 (gamma-aminobutyric acid type A receptor subunit alpha 2): pKi 9.1; ion channel
- Gabra3 (gamma-aminobutyric acid type A receptor subunit alpha 3): pKi 9.1; ion channel
- Gabra4 (gamma-aminobutyric acid type A receptor subunit alpha 4): pKi 9.1; ion channel
- Gabra5 (gamma-aminobutyric acid type A receptor subunit alpha 5): pKi 9.1; ion channel
- Gabra6 (gamma-aminobutyric acid type A receptor subunit alpha6): pKi 9.1; ion channel
- Gabrb1 (gamma-aminobutyric acid type A receptor subunit beta1): pKi 9.1; ion channel
- Gabrb2 (gamma-aminobutyric acid type A receptor subunit beta 2): pKi 9.1; ion channel
- Gabrb3 (gamma-aminobutyric acid type A receptor subunit beta 3): pKi 9.1; ion channel
- Gabrd (gamma-aminobutyric acid type A receptor subunit delta): pKi 9.1; ion channel
- Gabre (gamma-aminobutyric acid type A receptor subunit epsilon): pKi 9.1; ion channel
- Gabrg1 (gamma-aminobutyric acid type A receptor subunit gamma 1): pKi 9.1; ion channel
- Gabrg2 (gamma-aminobutyric acid type A receptor subunit gamma 2): pKi 9.1; ion channel
- Gabrg3 (gamma-aminobutyric acid type A receptor subunit gamma 3): pKi 9.1; ion channel
- Gabrp (gamma-aminobutyric acid type A receptor subunit pi): pKi 9.1; ion channel
- Gabrq (gamma-aminobutyric acid type A receptor subunit theta): pKi 9.1; ion channel

Compound: flumazenil
